Gene set: Positive Regulation of Tumor Necrosis Factor-Mediated Signaling Pathway (GO:1903265)
Species: Homo sapiens
Database: Enrichr library GO Biological Process 2026
Set type: genes annotated to a Gene Ontology biological process
Resource: http://www.geneontology.org/

Genes (14):
UBE2K, HSPA1B, ADAM10, CPNE1, MMP8, CASP4, TRIM32, ADAM17, CASP1, NRDC, PRKN, LAPTM5, CDK5R1, HSPA1A
